# BL6318 (PHF12)

Organism: Homo sapiens
Source: Harmonizome dataset NURSA Protein Complexes
Set type: protein complex
Association: protein-protein complex associations by identification of protein in complex recovered using IP-MS
Measurement: protein complex by immuno-precipitation followed by mass spectrometry

Genes (162):
RBM39 MORF4L2 TTK NDRG1 KCTD9 CPSF6 DNM2 SMARCC2 DDX50 SRP14 KDM1A TUBB3 HNRNPK FOXK1 HSP90AB1 RPS27A TLNRD1 SIN3B EEF1A1 HNRNPF ARID3B JUP COPZ1 RPL19 RACGAP1
H2AC8 RFC1 PCBP1 RBBP4 ARHGAP5 TUBB6 EPRS1 HSPA8 EEF1A2 HSPA5 SEPTIN2 ALYREF TUBA1B HDAC1 ZBTB35 PARP1 CCT6A FASN DCD NUMA1 MORF4L1 TAF10 TUBA3E KDM5D RFC4
NAT10 EMSY SNRNP200 DDX21 HSPA6 TOP2B TOP2A ZMYND8 ACTL6A VIM DDX3Y RAVER1 TRMT61A RBBP7 PHF12 MARS1 FLNA RIF1 XRCC6 PHF8 BAZ2A DIDO1 CLTC RANBP2 HK2
FHL2 HCFC1 PRKDC OSBPL3 PSME3 OSBPL7 HLTF HSPA1B GTF3C2 RARS1 RBMX ROCK2 RUVBL1 NPM1 TUBB TP53BP1 MDC1 SEPTIN9 MATR3 SF3B2 RFC5 KIF23 HSPA2 ARID3C MKI67
HNRNPM DDX52 POLR1G GTF2I AHNAK TPR HNRNPU PCBP2 WTAP PCMTD1 GATAD1 LMNA DHX9 EIF4A2 PDCD10 TUBB2A HSP90AA1 OGT ATP6V1G2 FBL ZNF148 H2BC10 NCOA3 CAPRIN1 EXOSC10
TRMT6 HSD17B4 HSPA1L TOP1 DUOX1 SMARCA5 ZYX HDAC2 GTSE1 DDX17 ARID3A DDB1 TUBA1C LOC100130507 DSG1 PCMTD2 ACTG1 TUBB7P TUBB4B C4B HRNR ACTG2 RBM15 DDX5 SEPTIN6
CRBN PNPLA7 RRM2 KDM5A BANP HSPB1 ACTB MAGED2 DSP RPL11 RUVBL2 CSTA
